Organism: Homo sapiens
Source: Enrichr library Orphanet Augmented 2021
Set type: genes associated with a disease
Resource: http://www.orphadata.org/

Genes (101):
A2ML1 AADACL2 ABCA12 ALDH3B2 BNIPL CALML3 CALML5 CDH1 CDSN CLCA2 CRCT1 CWH43 CXCL17 CYP4B1 DSG3 DUOX1 DUOXA1 ELF5 EPN3 ESRP2 EVPL EXPH5 FAM25A FAT2 FOXN1
FXYD3 GGT6 GJB4 GJB5 GPR87 GRHL1 GRHL2 GRHL3 GSDMC HS3ST6 IRF6 IVL KLK11 KLK5 KLK7 KRT14 KRT15 KRT16 KRT16P6 KRT17 KRT4 KRT5 KRT6A KRT6B KRT6C
KRT78 KRTDAP LGALS7 LGALS7B LIPK LY6D MAB21L4 MUC15 NCCRP1 NECTIN4 PGLYRP3 PGLYRP4 PKP1 PLA2G4F POF1B POU2F3 PPL PROM2 PRSS8 RAB25 RNASE7 RPTN S100A14 S100A7 SACK1B
SACK1C SCEL SCNN1B SCNN1G SERPINB13 SERPINB3 SERPINB5 SLC6A14 SLURP1 SPINK5 SPRR1A SPRR1B SPRR2A SPRR2D SPRR2E SPRR3 SULT2B1 SYT8 TACSTD2 TMPRSS11D TMPRSS4 TP53AIP1 TP63 TRIM29 WFDC5
ZNF750

Set: Seborrhea-like dermatitis with psoriasiform elements ORPHA:168606
